Angina Pectoris
Homo sapiens, DisGeNET, all sources

UMLS: C0002962
Class: Sign or Symptom

Score 0.3 or more (2):
AVP, PLAU

Score 0.1 to 0.3 (35):
- APOE (apolipoprotein E)
- LDLR (low density lipoprotein receptor)
- APOB (apolipoprotein B)
- ABCC6 (ATP binding cassette subfamily C member 6)
- CTLA4 (cytotoxic T-lymphocyte associated protein 4)
- CYP27A1 (cytochrome P450 family 27 subfamily A member 1)
- GATA4 (GATA binding protein 4)
- GATA6 (GATA binding protein 6)
- GLA (galactosidase alpha)
- HLA-DPA1 (major histocompatibility complex, class II, DP alpha 1)
- HLA-DPB1 (major histocompatibility complex, class II, DP beta 1)
- IDUA (alpha-L-iduronidase)
- JAK2 (Janus kinase 2)
- LCAT (lecithin-cholesterol acyltransferase)
- LIPC (lipase C, hepatic type)
- LMNA (lamin A/C)
- MPL (MPL proto-oncogene, thrombopoietin receptor)
- ENPP1 (ectonucleotide pyrophosphatase/phosphodiesterase 1)
- PIGA (phosphatidylinositol glycan anchor biosynthesis class A)
- PMM2 (phosphomannomutase 2)
- PRTN3 (proteinase 3)
- PTEN (phosphatase and tensin homolog)
- SCN5A (sodium voltage-gated channel alpha subunit 5)
- NR2F2 (nuclear receptor subfamily 2 group F member 2)
- VEGFA (vascular endothelial growth factor A)
- ZMPSTE24 (zinc metallopeptidase STE24)
- LDLRAP1 (low density lipoprotein receptor adaptor protein 1)
- PTPN22 (protein tyrosine phosphatase non-receptor type 22)
- TET2 (tet methylcytosine dioxygenase 2)
- XYLT1 (xylosyltransferase 1)
- XYLT2 (xylosyltransferase 2)
- ABCG5 (ATP binding cassette subfamily G member 5)
- ABCG8 (ATP binding cassette subfamily G member 8)
- CRELD1 (CRELD disulfide isomerase 1)
- PCSK9 (proprotein convertase subtilisin/kexin type 9)

Score below 0.1, mostly text-mined (102):
CAD, CRP, ACE, IL6, SERPINE1, CCS, APOA1, DLD, ITGB2, LAD1, NOS3, OXCT1, SERPINA5, PLA2G1B, TNF, TNNI3, CXCL16, ADAM10, ADRB1, AGTR1, ALB, APOC3, KLK3, VPS51, CD14,
CD34, CETP, CLCN1, CPB2, CYP19A1, EDN1, F3, F5, FGF4, GCG, GDF10, GLB1, GLP1R, GNB3, HSPA5, ICAM1, IFNG, IGF2R, IL1A, IL1B, IL1RN, IL7, CXCL8, IL10, ITGA2B,
KDR, LPA, SMCP, MMP3, MPI, NOS1, NOS2, OPA1, CNTN3, PAPPA, ABCB1, PLA2G2A, PLXNA2, PRKCD, PYGM, RENBP, CCL2, SELL, TNFRSF1B, VIP, YWHAZ, PLA2G7, PLA2G6, CYP4F2, TNFSF10,
PROM1, NR1I2, WASF1, ADIPOQ, CPSF4, JTB, TBC1D9, POC1A, FGF21, IL37, HDL3, MOCOS, QRSL1, ZC4H2, CMAS, EHMT1, PPP1R2C, FERMT3, NLRP3, KLF14, PLB1, NEAT1, MIR208A, MIR34A, MIR499A,
ZGLP1, LINC02605
